# GOBP_SYMBIONT_ENTRY_INTO_HOST

Organism: Mus musculus
Source: MSigDB 2026.2.Mm, GO biological process

symbiont entry into host

Members (107):
Ace2, Acp2, Agtr1a, Agtr1b, AU040320, Avp, Avpr1b, Axl, BC051665, Bsg, Cav1, Cav2, Cd209a, Cd209b, Cd209c, Cd209d, Cd209e, Cd300ld, Cd300lf, Cd4, Cd55, Cd55b, Cd74, Cd81, Ch25h,
Cldn1, Cldn6, Cldn9, Clec4g, Clec5a, Cr2, Cts3, Cts8, Ctsb, Ctsj, Ctsm, Dag1, Dpp4, Eps15, Exoc2, Exoc7, Fuca2, Furin, Gas6, Gbp5, Gpr15, Grk2, Havcr1, Hmgb1, Hs3st5,
Hyal2, Ift80, Ilf3, Insr, Itgav, Itgb3, Jpt2, Lgals1, Lrp1, Lrp4, Myh10, Myh9, Naip5, Nectin1, Nectin2, Nectin3, Nectin4, Npc1, Nrp1, P4hb, Phb1, Pikfyve, Plscr1, Plscr1l1, Plscr2,
Pvr, Rnasek, Siglec1, Siva1, Slamf1, Slc20a2, Slc3a2, Slc7a1, Smpd1, Spint1, Timd2, Timd5, Timd6, Tmprss11a, Tmprss11d, Tmprss11e, Tmprss2, Tmprss4, Tpcn1, Tpcn2, Trim11, Trim25, Trim38, Trim62, Tyro3,
Uvrag, Vamp8, Vldlr, Vps16, Vps18, Xpr1, Zfp639

Exact source: GO:0044409
